negative regulation of heterochromatin formation
Sus scrofa, Gene Ontology annotations

Any process that stops, prevents, or reduces the frequency, rate or extent of heterochromatin formation.

Identifier: GO:0031452
Synonyms: chromatin decompaction; chromatin decondensation; down regulation of heterochromatin formation; down-regulation of heterochromatin formation; downregulation of heterochromatin formation; negative regulation of heterochromatin assembly
Parent terms: is a positive regulation of gene expression; is a regulation of heterochromatin formation; is a negative regulation of heterochromatin organization
Regulates: negatively regulates heterochromatin formation
Child terms with annotated genes: negative regulation of regulatory ncRNA-mediated heterochromatin formation (4); negative regulation of rDNA heterochromatin formation (2); negative regulation of DNA methylation-dependent heterochromatin formation (2)
Aspect: biological process
Evidence codes: IEA electronic annotation

Genes annotated directly (2):
- ELANE (elastase, neutrophil expressed): involved in, IEA
- PADI4 (peptidyl arginine deiminase 4): involved in, IEA

Further genes annotated to more specific terms (8):
- A0A287A5G4
- DNMT3L (DNA methyltransferase 3 like)
- ERI1 (exoribonuclease 1)
- ERI2 (ERI1 exoribonuclease family member 2)
- ERI3 (ERI1 exoribonuclease family member 3)
- KMT2A (lysine methyltransferase 2A)
- PHF2 (PHD finger protein 2)
- PHF8 (PHD finger protein 8)
